Organism: Homo sapiens
Source: Harmonizome dataset GO Cellular Component Annotations 2025
Set type: cellular component
Association: gene-cellular component associations from curated gene annotations
Measurement: association by literature curation

Genes (13):
- SMC5 (structural maintenance of chromosomes 5)
- NSMCE3 (NSE3 component of SMC5/6 complex)
- NSMCE2 (NSE2 SUMO ligase component of SMC5/6 complex)
- NSMCE1 (NSE1 component of SMC5/6 complex)
- SUMO4 (small ubiquitin like modifier 4)
- RANBP2 (RAN binding protein 2)
- SMC6 (structural maintenance of chromosomes 6)
- SLF1 (SMC5/6 complex localization factor 1)
- NSMCE4A (NSE4A component of SMC5/6 complex)
- RANGAP1 (Ran GTPase activating protein 1)
- EID3 (EP300 interacting inhibitor of differentiation 3)
- UBE2I (ubiquitin conjugating enzyme E2 I)
- SLF2 (SMC5/6 complex localization factor 2)

Set: SUMO ligase complex
Link: http://amigo.geneontology.org/amigo/term/GO:0106068
